Organism: Mus musculus
Source: Gene Ontology annotations
Aspect: biological process
Evidence codes: IMP mutant phenotype

Genes annotated directly (4):
- Ctnnb1 (catenin beta 1): acts upstream of or within, IMP PMID:18231602; IMP PMID:18692041
- Hoxa5 (homeobox A5): acts upstream of or within, IMP PMID:15295088; IMP PMID:9441679
- Shh (sonic hedgehog signaling molecule): acts upstream of or within, IMP PMID:9731532
- Tgfbr2 (transforming growth factor, beta receptor II): acts upstream of or within, IMP PMID:18990706

Further genes annotated to more specific terms (8):
- Bmp4 (bone morphogenetic protein 4)
- Lrp6 (low density lipoprotein receptor-related protein 6)
- Map2k1 (mitogen-activated protein kinase kinase 1)
- Map2k2 (mitogen-activated protein kinase kinase 2)
- Mapk1 (mitogen-activated protein kinase 1)
- Mapk3 (mitogen-activated protein kinase 3)
- Rspo2 (R-spondin 2)
- Wnt7b (WNT family member 7B)

GO term: trachea morphogenesis
The process in which a trachea is generated and organized. The trachea is the portion of the airway that attaches to the bronchi as it branches.
Identifier: GO:0060439
Parent terms: is a animal organ morphogenesis; part of trachea development
Child terms with annotated genes: trachea formation (7); trachea cartilage morphogenesis (4)
